# FAR1

Organism: Homo sapiens
Source: Harmonizome dataset Pathway Commons Protein-Protein Interactions
Set type: interacting protein
Association: protein-protein associations from low-throughput or high-throughput protein-protein interaction data
Measurement: association by data aggregation

fatty acyl CoA reductase 1. The protein encoded by this gene is required for the reduction of fatty acids to fatty alcohols, a process that is required for the synthesis of monoesters and ether lipids. NADPH is required as a cofactor in this reaction, and 16-18 carbon saturated and unsaturated fatty acids are the preferred substrate. This is a peroxisomal membrane protein, and studies suggest that the N-terminus contains a large catalytic domain located on the outside of the peroxisome, while the C-terminus is exposed to the matrix of the peroxisome. Studies indicate that the regulation of this protein is dependent on plasmalogen levels. Mutations in this gene have been associated with individuals affected by severe intellectual disability, early-onset epilepsy, microcephaly, congenital cataracts, growth retardation, and spasticity (PMID: 25439727). A pseudogene of this gene is located on chromosome 13. [provided by RefSeq, Jan 2015] (NCBI Entrez Gene Database, 84188)

Genes (1159):
NOP9, RPL23, NOP53, RPL21, PRDX1, EEF2, MED20, EIF3F, SDAD1, RBM3, SMYD3, KARS1, POLR2E, RAB35, YME1L1, HECTD1, PSMD6, SF3B1, KIF5A, ATL3, DNAJC13, FAM120A, SLC27A2, NUDT21, PEX1,
SF3B5, NDUFS3, TIMM23, ATAD3A, HSPA4L, ATP6V1B2, PGAM5, MED13, RAD23B, MED9, CEP290, FASN, RDH11, YWHAZ, MRPL41, CTPS1, SNRPB2, THRAP3, HSPA9, EIF4A1, RTRAF, MED26, GNAS, CDIPT, SNRPE,
NDUFA8, XPO7, SLC39A7, BABAM2, PSMD7, EEF1G, PFKL, ACOT8, PABPC3, CAD, EXOC4, PSMA5, PUS1, NAA38, SRPRB, HYOU1, XPO1, GNA13, MYO1F, DNM1, RRBP1, DDB1, CLN6, HADHA, DHCR24,
HSP90AB4P, MICU1, IQGAP1, FKBP8, OTULINL, HRNR, RAB4A, SCCPDH, SF3B4, TUBA1B, PLIN3, MTX1, COPG1, CCT4, GNAT3, FMR1, CCT2, ERLIN2, DKC1, EIF4G1, GCN1, OPLAH, DCTN2, ERC2, HDLBP,
LYAR, TRIP13, MCM2, TUFM, USP7, RPS18, RPL6, MON2, WRNIP1, SERBP1, IDH1, PLRG1, FYCO1, RAB14, EIF2S3, PLOD1, GTF3C5, DOCK8, IQGAP3, HSPA8, NONO, ERLIN1, NEK9, ZNF787, HNRNPUL2,
MTA2, PGRMC2, VIM, PRMT1, DDX3X, SGPL1, DDX54, RPL31, MRPS15, BAG6, DHRS7B, IFIH1, PYCR3, HSP90AA4P, CNTNAP2, SDF2L1, PYCR2, ATP1A3, NELFE, CAPN2, XRCC4, MARK2, ARHGEF2, NDUFS2, SCFD2,
DNAJB11, RAB11A, ALDH1L2, CANX, UTP23, RPL36, PTPN1, COPA, PSMB6, MRPS34, U2AF2, RPS28, AP2B1, QARS, PRKCD, BCAS2, PSMB1, SLC25A4, SLC16A1, BCLAF1, KDELR2, GNPAT, MAIP1, ATP2B3, CNP,
RRS1, MRPS31, NOP58, TRAFD1, PHGDH, SLC25A1, GTF3C1, TIMM13, MED23, SQOR, SF3B2, PCP4, SRSF7, MAG, MRPL40, HIRIP3, TMED9, ATP2B4, PRKAG1, CDK2AP1, PPP2R5E, IQCB1, CPT1A, DCTN1, WDR77,
RPL32, PGK1, GTF3C3, BOLA2, NCKAP1L, RPL7A, FSCN1, PTK2B, PDHB, HEATR1, SLC25A6, AGBL1, MED15, LMAN2, OLA1, IRS4, UNC45A, ITGB2, PPP1CA, SRP68, SNRNP70, NDUFS1, TUBB2A, SMC3, ERP44,
AKAP1, SRSF11, NCAPD3, KTN1, RBM26, RNPEP, TRIM28, PSMB5, PIKFYVE, PHB2, RTN4, H1-5, ABCD3, TP53, RNH1, HNRNPC, GUK1, GNAO1, FASTKD2, HBA2, LDHAL6A, FUBP1, TMX1, NAP1L1, RAB1A,
EXOC5, GOLGA2, UBE2S, AIFM1, ATP1A1, EIF3M, TTC1, ALB, RPS7, RPS14, DDX20, TUBB6, SH3BP1, STAT1, SNU13, AFG3L2, GDI1, BAG2, PDCD6IP, EIF3E, PRPF4, TOX4, GART, DSP, SLC25A3,
RPL4, CEPT1, U2SURP, LRPPRC, IFI16, USP10, TRIM21, SFPQ, SCFD1, EXOC1, CAVIN3, HNRNPA3, TUBA1C, G3BP1, STUB1, IQGAP2, COLGALT1, NOP16, GPATCH4, ATP5F1C, TUBB, DNM2, HNRNPF, RPS3A, CYFIP1,
COPE, RAB5B, CLPX, ATR, NOP14, RRP12, ITGA11, ACSL4, IMPDH2, HADHB, CCT5, ACTB, EIF4B, EIF2S1, ANKAR, XRN2, TUBG2, GNAL, PDHA1, SLC2A4, RDH13, CTCF, GSTK1, ALYREF, DDX28,
RPL17, EPB41L1, NLRX1, PAFAH1B1, PRKAR2A, MED8, MTA1, TUBB8, HNRNPK, MTHFD2, TJP1, DYNC2H1, FUS, CUL3, PEA15, ESF1, UBA52, ABCD1, FOXK1, STT3A, CCT7, ALDH18A1, GRB10, SYNE1, ATAD3C,
RPN2, MRPL48, PSMB7, GALK1, HSP90B1, YWHAB, RPS11, MTFMT, ATP2A3, SEC63, PABPC4, MED12, SNRPF, RAB5IF, PEX16, ZC3HAV1, PLS1, EIF3C, SLC1A5, SKP1, SPTLC1, STIP1, SERPINH1, NCSTN, MARS1,
SDF4, SCO2, DPYSL2, LTN1, POLR1G, SPTLC2, DNAJB12, PTRH2, RPS15, PCP4L1, CKAP4, TARS2, DDX56, MPHOSPH10, HNRNPH1, FIP1L1, LPCAT2, NSUN2, NEFM, ACTG1, RBM39, CDC42EP1, HNRNPM, PKP3, ZC3H4,
ATP5F1A, PABPN1, PSMD12, RPS25, GTF3C6, MSH2, LPCAT1, TWF2, SLC25A33, PABPC1, ALDH2, DNM1L, POLR2B, ESYT1, PNPLA6, TMED10, CERS1, DPY30, ATP5PO, MED14, MRPS35, DDX6, SEC16A, PUF60, GTPBP10,
AURKB, STRAP, TUBB3, EIF3G, NOC4L, PHB1, HIGD1A, SLC2A1, CIRBP, RPL19, TNPO2, RBM14, COXFA4, NSDHL, GATAD2A, MAGED2, XPO4, DDX18, HSPA5, ZCCHC3, AGPS, KIF5B, EEF1D, PGD, DYNC1H1,
HSP90AA2P, MCM4, SYNCRIP, PDIA6, SSR1, VAT1, UBA1, RPL27A, NUP210, SF3A1, RPL13, NOMO1, TBCD, GAPDH, PPT1, DDX5, RPS4X, SERPINB8, UFL1, CNOT3, CIP2A, RPS6KA3, MRPL12, MBD3, RPL7,
RCN2, PRKACA, DHRS4, PPP2R2A, TMPO, CYFIP2, NOA1, SRSF1, SMC4, ATP5MK, SNRNP200, LANCL1, GCDH, DPM1, MDH1, GTF2I, CAND1, HSPH1, RPL3, GEMIN2, GMPS, MRPS28, RPS10, GNAI1, SRP14,
XRCC5, CLN3, LYPLAL1, RPL18, KCTD12, NOC3L, RTCB, TCP11L1, VDAC2, ATP5F1D, MED17, SLIRP, SRSF2, DYNC1I2, ATP5PD, MRPS26, ATP6V1A, MATR3, PUM3, HSP90AB1, CUL5, PEX13, ELAVL1, FUBP3, RPLP1,
IKBKG, SH3BGRL2, ACTN4, NSF, SART3, MRPS14, KPNA2, SCAMP3, G3BP2, CCT3, XPO5, SPATA24, PRMT5, CAB39, ATP1A2, EIF3A, MSR1, DDX50, ME2, TCP1, CALB1, TRMT6, HSD17B4, SMN2, PPP1CB,
DLST, MYBBP1A, NOLC1, PSMD2, HSD17B12, NPM1, RBM17, TUBA4A, HNRNPA0, CSTF1, FLG2, APEH, SNRPD1, MCM3, LOX, TOMM22, NOM1, FGFBP1, HAX1, ATP4A, CNOT1, THOC2, HACD3, MRPS7, NRDC,
CARD9, ECH1, CLTC, MCM5, PLAA, TAF15, IDH2, RBM19, M6PR, ATAD3B, TIMMDC1, DNM3, PSMD1, PFKP, RPS2, PI4KA, PPP2R5C, ZC3H15, IPO7, CSTF3, TRAP1, RPS6, ILF2, MAGED1, CHD4,
DAP3, HSPA1B, CPSF7, TOMM70, CALCOCO2, KHSRP, EXOSC4, LARP4, PRKDC, TTI1, SRSF3, RPSA, MAP1B, BSG, GEMIN4, BZW2, RBM15, ZNF326, SLC25A10, PSMA2, PCBP2, AUP1, EIF4H, PSMD3, UCHL1,
SLC5A3, SLC25A13, DYNC1LI2, OSBPL8, RPL26, ATXN10, RPS27, CPSF2, TFRC, HNRNPR, MED4, ATAD1, RBBP4, MRPS9, BPNT1, ARL8B, RBM42, EWSR1, PRPF19, TUBAL3, GFPT1, FH, RPLP0, KIF11, ANGPT2,
VARS1, SRPRA, FBL, ARHGAP4, HP1BP3, PSMB3, APMAP, FLNA, RPS6KA2, DHX9, RAB6A, DDAH1, FLNC, IGF2BP3, SREK1, GTF3C2, RPS26, YWHAE, SDHA, HEXIM1, MRPL16, IARS1, ACSL1, UBC, MED27,
ATP1A4, ILKAP, RPS3, ALDOA, TARDBP, SEC61B, RPL27, GRK2, MRPS16, LRRC59, UBE3C, ZC3H11A, SLC25A12, TNPO1, DNAJA4, SSR4, PES1, PSMA1, KLHDC2, RPLP2, USP39, IMMT, SOX15, POP1, IMP3,
MGME1, SCYL1, OXCT1, BMS1, HAT1, LZTR1, RPL29, LAGE3, GPAT4, SURF4, EXOSC6, DTD1, TFB2M, PPP3R1, VAC14, STT3B, NAT10, LETM1, GFPT2, TPI1, NUDT3, SF3B3, NCLN, THBS1, ALG1,
PSMC5, DDX47, MRPL18, WDR6, DCD, NUP205, SNRPD2, SEC61A1, PEX14, RPS15A, ALDH3A2, PRKACB, CAT, GNAI3, RPS9, KIF5C, EIF5A, PSMC6, HPSE, SMARCB1, MED29, GRK3, PPP1CC, SNRPA1, CAP1,
MED24, HSPBP1, EEF1B2, RAB8A, HSPB1, MICU2, TIAL1, EMG1, SNRPD3, AIMP2, AKAP8, ATP1B3, SYN2, H1-10, YWHAG, PPP2CB, POLR2C, CDK19, POLR2A, STAT2, PSMD11, AKAP8L, GPC4, UTP14A, AIMP1,
PRPF3, VAMP2, SSR3, PEX3, CDC42, ATXN1, AP3B1, BYSL, EFTUD2, HEATR3, CRISPLD2, RHBDD2, TOR1AIP1, CLGN, ACTN1, SVOPL, PRR4, QDPR, RPL14, GANAB, SLC1A3, NUP93, CLPTM1, RAB7A, IGHG1,
PGAM1, UTP3, CDC37, RPL15, AGK, RAB5C, CSDE1, ENO3, NCAPG, TSLIG3B, HNRNPU, AP1G1, EIF3K, COPB2, CHI3L1, SLC25A5, MED25, ERGIC3, PPP6R3, KPNB1, FANCD2, SLTM, PEBP1, SEC23B, HARS2,
RPS24, IKBIP, H1-1, DARS1, HNRNPL, GNL2, EIF3B, IPO8, TUBB4A, PRPF8, ZMPSTE24, TSR1, ARHGEF7, ZFP91, SUN2, DHRS7, RAI14, PLS3, SRP9, HNRNPA1, HNRNPD, CKB, DDOST, GNA12, PSMA4,
SNRPC, DHX15, TECR, COPG2, CTPS2, CNOT11, EEF1A1, DNAJA1, PEX10, MAD2L1, RPS17, RSL1D1, LMBR1, ATP2A2, HSP90AA1, CPLX1, NIPSNAP1, HM13, MRPL15, ACTG2, HSPD1, SND1, KHDRBS1, RPS6KA1, UBE2V1,
BUB3, IGF2BP2, PSMC2, PHF5A, SLC25A24, PSMA6, RAB2A, C1QBP, SLC25A19, IPO5, ATP6V1G2, HNRNPDL, DDX23, GDPD1, PSMB2, SRSF6, RUVBL1, MYH9, DHCR7, CYRIA, PPP1R10, CALM1, ADK, PSMA3, PELO,
GNL3, PRPF6, MAGT1, PSMC3, ARFGEF1, DRC4, MRPL9, ATP2B2, AHCY, MRM1, EIF3L, PTPN11, RAB3C, DHX16, NOC2L, ATG7, CALU, RPL26L1, RPL8, MRPS23, NIBAN1, PEX2, XPOT, SMC1A, PNO1,
VPS35, STXBP2, MRPS27, EIF3I, PSMD13, CFL1, FXR1, CARS1, MCM6, LARP1, SPAG5, DYNC1LI1, POLDIP2, B3GNT1, ACLY, PRRC2C, EIF3D, USP15, H4C6, RPL24, EIF4A2, MICOS13, MDN1, DDX27, TUBB2B,
SUCLA2, S100A11, GLUD1, IPO9, DAZAP1, HNRNPA2B1, CYB5R3, RPS23, RPL35, RUVBL2, RPL5, SLC25A21, NOP56, PTBP1, EPHX1, CCAR1, POLR1C, CAVIN1, GDI2, CHCHD1, COPB1, FDFT1, CNOT10, PEX5, UBA7,
CKM, UQCRC2, UBE3B, HNRNPAB, CCDC85C, RBMX, RPS12, RPL23A, RPL38, MED16, PAICS, MYO1C, DRG1, ACTN2, MED13L, MLF2, TUBA1A, MTREX, SRP72, TRMT112, CLPP, ECPAS, GRWD1, PGRMC1, MRPS12,
POLD1, NARS1, HUWE1, DDRGK1, PSMD14, DNAJC9, ALAD, EIF4G3, PSMC4, KLC1, DSG1, SLC7A5, ATP5F1B, DYNLL1, SACM1L, UBD, GTF3C4, CKMT1A, RPN1, MOGS, TMEM161A, CAPZA1, PPA2, TIMM50, TOP1,
IKBKB, HSP90AB2P, ATP5MF, POLR1A, ILF3, TUBA4B, YWHAQ, RPS29, CCNC, HLA-C, LAMA5, TUBB4B, TMEM33, HSPA6, CPSF6, PTOV1, CAMK2D, MAPK1, EXOSC5, GEMIN5, NUP188, RTCA, PCBP1, ATP5PB, EMD,
LRRC8C, MRPS17, ANXA2, PLCD3, FANCI, DNAJA2, ARFGEF2, RPS8, AARS1, CHLSN, TBC1D15, CSE1L, TPP1, RAB1B, UBE2K, MYO1E, TARS1, ESYT2, ASPH, CCT6A, CAPRIN1, SLC25A22, POLR2I, RFC3, RBBP7,
RPS13, ELMO2, CLPB, OGDHL, MAP2K2, MTDH, FAF2, DDX17, LARS1, DDX21, RPL10, AGPAT5, ELOC, EPRS1, FBXO2, STAT3, ATP2B1, CCDC86, SART1, TRMT61A, PSMA7, PFDN2, GARS1, ADRM1, ACOT9,
ZFR, CCT8, NUCLEOLIN, PLK1, HSPA4, BCAP31, CYP51A1, GSTM1, VDAC1, MRPS2, PTGES2, XRCC6, AP1B1, DNAJB1, VCP, SFXN3, MAT2A, STXBP1, OSGEP, DDX1, ZWILCH, ACSL3, COMT, ACTN3, POLR2H,
SLC25A11, PPP6C, EIF3H, CYRIB, MRPS18B, OGDH, POLRMT, GNAI2, SLC3A2, TM9SF4, TUBB1, HARS1, LCP1, SEC22B, CDC5L, CUL4B, PTCD3, CPSF1, ATP6V1H, CUL4A, WASHC5, PEX19, MAPRE1, CLCC1, TMEM109,
RARS1, CORO7, ATP2A1, RRM1, RPL22, YBX3, YBX1, FOXK2, PPP2CA

Link: http://www.ncbi.nlm.nih.gov/gene/84188
